Organism: Homo sapiens
Source: Harmonizome dataset Pathway Commons Protein-Protein Interactions
Set type: interacting protein
Association: protein-protein associations from low-throughput or high-throughput protein-protein interaction data
Measurement: association by data aggregation

Genes (560):
AARS1, ABCE1, ACAT1, ACO2, ACP1, ACSM3, ACTC1, ACTN4, ACTR2, ACTR3, AFDN, AIMP2, AK2, AKR7A2, ALDH18A1, ALDOA, ALYREF, ANKHD1, ANKRD17, ANP32B, ANXA1, AP2A1, AP2M1, AP2S1, APOE,
APRT, AQP1, ARCN1, ARF5, ARL2, ARNT2, ARPC3, ATAD3A, ATP5F1A, ATP5F1B, ATP5F1C, ATP5ME, ATXN2L, B3GLCT, BLVRB, BOLA2, BUB3, BYSL, CACYBP, CAD, CAPN1, CAPNS1, CAPRIN1, CAPZA1, CAPZB,
CATSPER1, CBL, CBX3, CCAR1, CCT2, CCT3, CCT4, CCT5, CCT6A, CCT7, CCT8, CD2AP, CDK1, CFL1, CHCHD3, CHD4, CHMP2A, CHMP4B, CIRBP, CLIC1, CLTA, CLTC, CNBP, CNOT1, COASY,
COL8A1, COPA, CORO1C, CPSF7, CRKL, CSE1L, CSNK1A1, CSNK2B, CTSB, CTSD, CTSH, CYCS, CYP2S1, DARS1, DAZAP1, DBN1, DDOST, DDX1, DDX17, DDX18, DDX21, DDX39B, DDX3X, DDX42, DDX5,
DDX6, DECR1, DGCR6, DHX15, DHX16, DHX30, DIAPH1, DLK2, DNAJC7, DNM2, DNMT1, DNPEP, DRG1, DYNC1H1, EBNA1BP2, EDC4, EEF1B2, EEF1D, EEF2, EFTUD2, EIF2S1, EIF3A, EIF3C, EIF3D, EIF3E,
EIF3I, EIF3K, EIF3L, EIF4A3, EIF4E, EIF4G1, EIF4G2, EIF4H, ELAVL1, EMD, EPN1, EPRS1, EPS15, EPS15L1, ERLIN1, ESD, ESYT1, ETF1, FARSB, FASN, FBL, FBLN1, FBXO6, FERMT3, FHL3,
FKBP4, FLNA, FLNB, FLNC, FLOT1, FSCN1, FUBP1, FUBP3, FUS, G3BP1, GALK1, GANAB, GAPDH, GART, GCN1, GLRX3, GMPS, GNAI3, GNB1L, GOLGA7, GP1BB, GRB2, GSTK1, GSTP1, GTF2B,
H1-10, H1-4, H2BC13, H3-4, H4C6, HADHA, HBA2, HBE1, HBG1, HBG2, HBZ, HEATR1, HIP1, HIP1R, HK2, HMGA1, HMGB2, HNRNPA0, HNRNPA1, HNRNPA2B1, HNRNPA3, HNRNPAB, HNRNPC, HNRNPD, HNRNPDL,
HNRNPH1, HNRNPH3, HNRNPK, HNRNPL, HNRNPM, HNRNPR, HNRNPU, HOXA1, HP1BP3, HSD17B10, HSP90AA1, HSP90AB1, HSPA1B, HSPA5, HSPA8, HSPA9, HSPB1, HSPD1, HSPE1, IARS1, IGF2BP1, IGF2BP2, IGF2R, IGHG1, ILF2,
IMMT, INPPL1, IPO5, IPO7, IST1, ITGA5, ITSN2, KHSRP, KIDINS220, KIF1A, KIF2C, KPNA2, KPNB1, KRT16, KRT19, KRT2, KRT6A, KRT8, KRT9, KRTAP4-12, LARP1, LARS1, LDHA, LGALS1, LMNA,
LMNB1, LONP1, LRPPRC, LRRC59, LSM3, LYPLA1, LYPLA2, MACF1, MACROD1, MACROH2A1, MAP4, MAPK1, MAPRE1, MARS1, MATR3, MBNL1, MCM2, MCM4, MCM5, MCM7, MDN1, MEMO1, MIF, MRPL19, MRPL43,
MRPS23, MRTO4, MTHFD1, MTREX, MVP, MYBBP1A, MYH9, MYL6, MYO18A, NAA15, NAA38, NACA, NAPA, NDUFA2, NDUFS1, NDUFS3, NONO, NOP56, NQO1, NSUN2, NTN4, NTPCR, NUCLEOLIN, NUDC, NUDT21,
NUP155, NUP188, NUP210, NUP214, NUP93, OTX1, PABPC1, PABPC4, PAFAH1B3, PAICS, PARP1, PCBP1, PCBP2, PCM1, PCMT1, PDCD10, PDCD6, PDCD6IP, PDHA1, PES1, PFDN2, PFKL, PFKP, PFN1, PGAM5,
PHB1, PHB2, PHF5A, PHGDH, PI4KA, PICALM, PIK3R2, PIN1, PLEC, PLSCR1, PMVK, PNP, POFUT2, PPA1, PPIA, PPID, PPIH, PPIL1, PPP1CA, PPP1CB, PPP1CC, PPP2R1A, PPT1, PRDX1, PRDX2,
PRDX6, PRKAB2, PRKDC, PRMT1, PRMT5, PRPF3, PRPF8, PRRC2C, PSMA1, PSMA4, PSMA7, PSMB1, PSMB2, PSMC5, PSMC6, PSMD11, PSMD12, PSMD13, PSMD2, PSMD3, PSMD9, PSME3, PTBP1, PTGES3, PTPN11,
PTPN23, PUM1, PYCR1, QARS, QKI, RAB10, RAB35, RAC1, RAC2, RACK1, RAN, RANBP1, RAP1B, RAP2B, RARS1, RAVER1, RBM14, RBM3, RBM4, RBMX, RCC1, RCC2, RFC4, RPA1, RPL10,
RPL10A, RPL11, RPL12, RPL13, RPL13A, RPL15, RPL17, RPL18, RPL18A, RPL19, RPL21, RPL22, RPL23, RPL23A, RPL26, RPL3, RPL30, RPL31, RPL32, RPL35, RPL38, RPL4, RPL5, RPL6, RPL7,
RPL7A, RPLP0, RPN1, RPS11, RPS13, RPS14, RPS15A, RPS18, RPS19, RPS2, RPS20, RPS21, RPS23, RPS24, RPS26, RPS27, RPS28, RPS3, RPS3A, RPS4X, RPS5, RPS6, RPS7, RPS9, RPSA,
RSL1D1, RUVBL2, S100A7, S100A8, SALL2, SAR1B, SARS1, SART3, SCAP, SCRIB, SDCBP, SDHA, SDHB, SEC24C, SEC31A, SEPTIN7, SF1, SF3B3, SFPQ, SLC25A5, SLC2A1, SLIRP, SMARCA4, SMARCA5, SMCHD1,
SND1, SNRNP200, SNRNP70, SNRPD1, SNRPD2, SNRPD3, SNRPF, SNX3, SORBS3, SPRY2, SPTBN1, SRI, SRM, SRP14, SRP9, SRSF1, SRSF6, SRSF9, SSRP1, STAT5B, STIP1, STK16, STMN1, STOM, STON2,
SYK, SYNCRIP, TAGLN2, TARDBP, TARS1, TBC1D15, TCERG1, TCP1, TFAM, TIAL1, TMPO, TNPO1, TOMM34, TOP1, TOP2A, TPR, TRAP1, TTC9C, TTLL12, TUBB, TUBB4B, TUBB6, TUBGCP4, TUFM, TXN,
TYMS, U2AF2, UBAP2L, UBE2M, UBE2NL, UBL5, UBR4, UCK2, UPF1, UTP18, VAMP8, VAPA, VARS1, VASP, VCAM1, VCL, VCP, VDAC1, VDAC2, VIM, VPS35, VTA1, WDR36, XPO1, XPO5,
XRCC5, XRCC6, YARS1, YBX1, YES1, YTHDF2, YWHAB, YWHAE, YWHAZ, ZYX

Gene set: ADAMTSL4
ADAMTS-like 4. This gene is a member of ADAMTS (a disintegrin and metalloproteinase with thrombospondin motifs)-like gene family and encodes a protein with seven thrombospondin type 1 repeats. The thrombospondin type 1 repeat domain is found in many proteins with diverse biological functions including cellular adhesion, angiogenesis, and patterning of the developing nervous system. Alternate transcriptional splice variants, encoding different isoforms, have been characterized. [provided by RefSeq, Sep 2014] (NCBI Entrez Gene Database, 54507)
Link: http://www.ncbi.nlm.nih.gov/gene/54507
